Organism: Macaca mulatta
Source: Gene Ontology annotations
Aspect: molecular function
Evidence codes: IBA biological aspect of ancestor; IEA electronic annotation; ISS sequence or structural similarity

Genes annotated directly (2):
- CYP21A2 (cytochrome P450 family 21 subfamily A member 2): enables, IBA
- CYP17A1 (cytochrome P450 family 17 subfamily A member 1): enables, IEA; IBA; ISS

GO term: steroid 17-alpha-monooxygenase activity
Catalysis of the reaction: a C21-steroid + O2 + reduced [NADPH--hemoprotein reductase] = a 17alpha-hydroxy-C21-steroid + H+ + H2O + oxidized [NADPH--hemoprotein reductase].
Identifier: GO:0004508
Synonyms: steroid 17-alpha-hydroxylase activity; steroid 17-alpha-hydroxylase-C17-20 lyase activity
Parent terms: is a steroid hydroxylase activity; is a oxidoreductase activity, acting on paired donors, with incorporation or reduction of molecular oxygen, reduced flavin or flavoprotein as one donor, and incorporation of one atom of oxygen
